Organism: Mus musculus
Source: Alliance of Genome Resources disease annotations
Evidence codes: IEA electronic annotation; TAS traceable author statement

Associated genes (2):
- Ikbkg (inhibitor of kappaB kinase gamma): implicated, TAS (Ikbkg<tm1Mka>) PMID:10911991; TAS (Ikbkg<tm1Mpa>) PMID:10911992 | implicated via orthology, IEA based on IKBKG (Hsa)
- Nsdhl (NAD(P) dependent steroid dehydrogenase-like): implicated, TAS (Nsdhl<Str-1H>) PMID:11005611

Disease: Bloch-Sulzberger syndrome
A genodermatosis occurring mostly in females and characterized by skin changes in three phases - vesiculobullous, verrucous papillomatous, and macular melanodermic. Hyperpigmentation is bizarre and irregular. Sixty percent of patients have abnormalities of eyes, teeth, central nervous system, and skin appendages.
Identifier: DOID:12305
Synonyms: Bloch-Siemens-Sulzberger syndrome; Bloch-Siemens syndrome; incontinentia pigmenti; incontinentia pigmenti, familial male-lethal type; Incontinentia pigmenti syndrome; incontinentia pigmenti, type II
Parent terms: is a pigmentation disease; is a Skin Abnormalities; is a Genetic Skin Diseases; is a Multiple Abnormalities
